nucleotide-binding oligomerization domain containing 2 signaling pathway
Mus musculus, Gene Ontology annotations

The series of molecular signals initiated by the binding of a ligand (such as a bacterial peptidoglycan) to a cytoplasmic nucleotide-binding oligomerization domain containing 2 (NOD2) protein receptor, and ending with regulation of a downstream cellular process.

Identifier: GO:0070431
Synonyms: NOD2 signaling pathway; nucleotide-binding oligomerization domain containing 2 signalling pathway
Parent terms: is a nucleotide-binding domain, leucine rich repeat containing receptor signaling pathway
Aspect: biological process
Evidence codes: IDA direct assay; IEA electronic annotation; IMP mutant phenotype; ISO sequence orthology; ISS sequence or structural similarity

Genes annotated directly (11):
- Igtp (interferon gamma induced GTPase): involved in, ISO
- Inava (innate immunity activator): involved in, ISS; IEA; ISO
- Irf5 (interferon regulatory factor 5): involved in, IEA; ISO
- Irgm1 (immunity-related GTPase family M member 1): involved in, ISO
- Irgm2 (immunity-related GTPase family M member 2): involved in, ISO
- Lacc1 (laccase domain containing 1): involved in, IEA; ISO
- Nfkbia (nuclear factor of kappa light polypeptide gene enhancer in B cells inhibitor, alpha): acts upstream of or within, IDA (occurs in macrophage) PMID:18261938
- Nod2 (nucleotide-binding oligomerization domain containing 2): acts upstream of or within, IMP PMID:23892723; ISO | involved in, IMP PMID:15692052; IDA PMID:27007849; ISS; ISO
- Otulin (OTU deubiquitinase with linear linkage specificity): involved in, ISS; IEA; ISO
- Ripk2 (receptor (TNFRSF)-interacting serine-threonine kinase 2): acts upstream of or within, IMP (occurs in macrophage) PMID:11894098 | involved in, IDA PMID:17947236; ISS; IEA; ISO
- Xiap (X-linked inhibitor of apoptosis): involved in, ISS; IEA

Genes annotated directly: acts upstream of or within, ISO (4):
Nagk, Rela, Zdhhc5, Znrf4
